Organism: Homo sapiens
Source: Harmonizome dataset Pathway Commons Protein-Protein Interactions
Set type: interacting protein
Association: protein-protein associations from low-throughput or high-throughput protein-protein interaction data
Measurement: association by data aggregation

Genes (3):
ADRB2 HNF4A RALGDS

Gene list: CD68
CD68 molecule. This gene encodes a 110-kD transmembrane glycoprotein that is highly expressed by human monocytes and tissue macrophages. It is a member of the lysosomal/endosomal-associated membrane glycoprotein (LAMP) family. The protein primarily localizes to lysosomes and endosomes with a smaller fraction circulating to the cell surface. It is a type I integral membrane protein with a heavily glycosylated extracellular domain and binds to tissue- and organ-specific lectins or selectins. The protein is also a member of the scavenger receptor family. Scavenger receptors typically function to clear cellular debris, promote phagocytosis, and mediate the recruitment and activation of macrophages. Alternative splicing results in multiple transcripts encoding different isoforms. [provided by RefSeq, Jul 2008] (NCBI Entrez Gene Database, 968)
Link: http://www.ncbi.nlm.nih.gov/gene/968
